negative regulation of ureter smooth muscle cell differentiation
Bos taurus, Gene Ontology annotations

Any process that stops, prevents, or reduces the frequency, rate or extent of ureter smooth muscle cell differentiation.

Identifier: GO:2000062
Parent terms: is a negative regulation of smooth muscle cell differentiation; is a negative regulation of multicellular organismal process; is a regulation of ureter smooth muscle cell differentiation
Regulates: negatively regulates ureter smooth muscle cell differentiation
Aspect: biological process
Evidence codes: IEA electronic annotation

Genes annotated directly (1):
- SHH (sonic hedgehog signaling molecule): involved in, IEA
